Set: positive regulation of protein modification by small protein conjugation or removal (GO:1903322)
Species: Danio rerio
Database: FishEnrichr library GO Biological Process 2018
Set type: genes annotated to a Gene Ontology biological process

Genes (13):
- commd1 (copper metabolism domain containing 1)
- klhl40a (kelch like family member 40a)
- klhl40b (kelch like family member 40b)
- LOC100534785
- mib1 (MIB E3 ubiquitin protein ligase 1)
- mib2 (MIB E3 ubiquitin protein ligase 2)
- phf23a (PHD finger protein 23a)
- phf23b (PHD finger protein 23b)
- rwdd3 (RWD domain containing 3)
- stub1 (STIP1 homology and U-Box containing protein 1)
- ube2d1b (ubiquitin-conjugating enzyme E2D 1b)
- wdr48a (WD repeat domain 48a)
- wdr48b (WD repeat domain 48b)
